Organism: Danio rerio
Source: Gene Ontology annotations
Aspect: biological process
Evidence codes: IMP mutant phenotype

Genes annotated directly (4):
- vps18 (VPS18 core subunit of CORVET and HOPS complexes): acts upstream of or within, IMP PMID:23460678
- dstyk (dual serine/threonine and tyrosine protein kinase): acts upstream of or within, IMP PMID:31980602; IMP PMID:31995030
- cav1 (caveolin 1): acts upstream of or within, IMP PMID:17550965
- atp6v0ca (ATPase H+ transporting V0 subunit ca): acts upstream of or within, IMP PMID:23460678

GO term: notochord cell vacuolation
The assembly and arrangement of a vacuole within a cell of the notochord.
Identifier: GO:0060036
Parent terms: is a vacuole organization; part of notochord cell development
